Organism: Homo sapiens
Source: Enrichr library lncHUB lncRNA Co-Expression
Set type: genes whose expression correlates most with the named gene across public RNA-seq samples
Resource: https://amp.pharm.mssm.edu/lnchub/

Genes (100):
ABCA9, ADGRD1, ADGRF5, ADRA2A, AKAP13, ALDH3B1, AOC3, AQP5, B4GALNT3, BDKRB2, BTBD9, C1orf116, C1QTNF7, CAPN8, CAPN9, CD209, CD248, CD55, CHRD, CLDN18, CLEC3B, CLMP, CPZ, CTSE, CYSTM1,
DCN, DNAH2, DPT, DRAM1, EFCC1, EXOSC7, F13A1, FBLN5, FOLR2, FOXF1, GATA5, GGTLC1, GLI1, GPBAR1, GPR20, GPR78, GRK5, HHIP, JDP2, KLF2, LIPH, LMO7, LPCAT1, LTA4H, LYVE1,
MBIP, MCU, MECOM, MFAP4, MGLL, MSLN, MTUS1, MUC1, MUC5AC, MUCL3, MYO5C, MYRF, MYRFL, NAPSA, NDNF, NEDD9, P2RY14, PAMR1, PCDH20, PLA2G10, POC1B-GALNT4, PODN, PRELP, PTCH1, RHOBTB2,
RNASE1, ROS1, SCARA5, SCGB1D4, SCGB3A2, SDR16C5, SFTA2, SFTPA1, SFTPA2, SFTPB, SFTPD, SNX30, SVEP1, TGFBR2, TLCD2, TMC5, TMEM125, TNXB, TRPC6, TWIST2, VEGFD, VSIG1, WFDC1, WNT2, ZDHHC7

Set: LINC01839
